# increased kidney iron level

Organism: Mus musculus
Source: Mouse Genome Informatics, Mammalian Phenotype annotations of single-gene genotypes

increase in the amount of iron present in the renal tissue

Genes whose perturbation gives this phenotype (15):
- Hk1 (hexokinase 1): Hk1<dea>/Hk1<dea> PMID:11783948
- Ank1 (ankyrin 1, erythroid): Ank1<ity16>/Ank1<ity16> PMID:23390527; Ank1<ity16>/Ank1<+> PMID:23390527
- Hyal2 (hyaluronoglucosaminidase 2): Hyal2<tm1.1Bfla>/Hyal2<tm1.1Bfla> PMID:18772348
- Spta1 (spectrin alpha, erythrocytic 1): Spta1<sph-3J>/Spta1<sph-3J> PMID:20056793; Spta1<sph-4J>/Spta1<sph-4J> PMID:20056793; Spta1<sph>/Spta1<sph> PMID:9373273
- Klf1 (Kruppel-like transcription factor 1 (erythroid)): Klf1<Nan>/Klf1<+>
- Add2 (adducin 2): Add2<tm1Llp>/Add2<tm1Llp> PMID:10485892
- Hp (haptoglobin): Hp<tm1Skl>/Hp<tm1Skl> PMID:15793279
- Hbb (hemoglobin beta chain complex): Hbb<tm2Unc>/Hbb<+> PMID:9490703
- Epb41 (erythrocyte membrane protein band 4.1): Epb41<tm1Cnby>/Epb41<tm1Cnby> PMID:9927493
- Slc38a2 (solute carrier family 38, member 2): Slc38a2<em1Zhxy>/Slc38a2<em1Zhxy> PMID:36722887
- Sptb (spectrin beta, erythrocytic): Sptb<ja>/Sptb<ja> PMID:9373273
- Hjv (hemojuvelin BMP co-receptor): Hjv<tm1Nca>/Hjv<tm1Nca> PMID:16075059
- Hpx (hemopexin): Hpx<tm1Altr>/Hpx<tm1Altr> PMID:10572107
- Slc40a1 (solute carrier family 40 (iron-regulated transporter), member 1): Slc40a1<tm1.1Mmfe>/Slc40a1<tm1.1Mmfe> PMID:25100063
- Ireb2 (iron responsive element binding protein 2): Ireb2<tm1.1Eal>/Ireb2<tm1.1Eal> PMID:24896637

Identifier: MP:0010375
Synonyms: increased renal iron level; kidney iron deposits; renal iron deposits
Parent terms: is a abnormal kidney iron level; is a increased iron level
